Organism: Drosophila melanogaster
Source: Gene Ontology annotations
Aspect: molecular function
Evidence codes: IDA direct assay; IEA electronic annotation; IMP mutant phenotype

Genes annotated directly (1):
- b (black): enables, IMP PMID:15878647; IDA PMID:22685715; IEA

GO term: aspartate 1-decarboxylase activity
Catalysis of the reaction: L-aspartate = beta-alanine + CO2.
Identifier: GO:0004068
Parent terms: is a carboxy-lyase activity
